microRNA set: mir-379
Species: Sus scrofa
Database: miEAA, miRBase Family precursor

microRNAs (2):
ssc-mir-411, ssc-mir-758
